Organism: Homo sapiens
Source: CellMarker 2.0
Tissue: Entorhinal cortex
Condition: normal

Marker genes (16):
- B2M (beta-2-microglobulin): experiment (PMID 33432193)
- CD33 (CD33 molecule): experiment (PMID 33432193)
- CD9 (CD9 molecule): experiment (PMID 33432193)
- APOE (apolipoprotein E): experiment (PMID 33432193)
- TMEM119 (transmembrane protein 119): experiment (PMID 33432193)
- TYROBP (transmembrane immune signaling adaptor TYROBP): experiment (PMID 33432193)
- P2RY12 (purinergic receptor P2Y12): experiment (PMID 33432193)
- AXL (AXL receptor tyrosine kinase): experiment (PMID 33432193)
- CD74 (CD74 molecule): experiment (PMID 33432193)
- LPL (lipoprotein lipase): experiment (PMID 33432193)
- ITGAX (integrin subunit alpha X): experiment (PMID 33432193)
- TREM2 (triggering receptor expressed on myeloid cells 2): experiment (PMID 33432193)
- CX3CR1 (C-X3-C motif chemokine receptor 1): experiment (PMID 33432193)
- CSF1 (colony stimulating factor 1): experiment (PMID 33432193)
- SPP1 (secreted phosphoprotein 1): experiment (PMID 33432193)
- CST7 (cystatin F): experiment (PMID 33432193)

Cell type: Microglial cell, Entorhinal cortex
Cell Ontology: CL:0000129
Papers: Molecular characterization of selectively vulnerable neurons in Alzheimer's disease. Nature neuroscience 2021 (PMID 33432193)
